EDC4 (Homo sapiens): relations recorded in curated interaction databases

EDC4 interacts with ABCF1 (BioGRID) [PMID 22863883]; AGO2 (BioGRID) [PMID 29395067]; AGO3 (IntAct/DIP) [PMID 23064648]; AGR2 (BioGRID) [PMID 30575818]; AHCY (IntAct) [PMID 28877994]; ALDH18A1 (BioGRID) [PMID 35271311]; ANKLE2 (BioGRID) [PMID 33961781]; ANLN (BioGRID) [PMID 31586073]; ARHGAP15 (BioGRID) [PMID 35271311]; ARHGAP18 (BioGRID) [PMID 35271311]; ATXN2 (IntAct/BioGRID) [PMID 24981860, 26184334]; ATXN2L (IntAct) [PMID 26184334]; ATXN7L1 (BioGRID) [PMID 33961781]; AURKB (IntAct/BioGRID) [PMID 32707033]; BAG2 (BioGRID) [PMID 33961781]; BAG4 (IntAct/BioGRID) [PMID 28514442]; BAG5 (BioGRID) [PMID 32850835]; BCR (IntAct/BioGRID) [PMID 32707033]; BIRC3 (BioGRID) [PMID 30948266]; BMI1 (BioGRID) [PMID 24457600]; BSG (IntAct/BioGRID) [PMID 26186194, 28514442, 33961781]; C4orf3 (IntAct/BioGRID) [PMID 26186194, 28514442, 33961781]; C9orf78 (BioGRID) [PMID 35241646]; CAPZB (BioGRID) [PMID 35271311]; CCL5 (BioGRID) [PMID 21988832].
EDC4 interacts with CCNF (BioGRID) [PMID 36114006]; CDC42 (BioGRID) [PMID 31478661]; CDC5L (IntAct/BioGRID) [PMID 20467437]; CDK9 (BioGRID) [PMID 26209609]; CFTR (IntAct) [PMID 36012204]; CIAO2B (IntAct) [PMID 28178521]; CIT (BioGRID) [PMID 31586073]; CLTA (BioGRID) [PMID 35271311]; CLTB (BioGRID) [PMID 35271311]; CLTC (IntAct/BioGRID) [PMID 26496610]; COASY (IntAct) [PMID 22982864]; CPEB1 (IntAct/BioGRID) [PMID 35140242]; CRK (IntAct/BioGRID) [PMID 19380743, 31980649, 33961781]; CRKL (IntAct/BioGRID) [PMID 26496610, 33961781]; CRYAA (BioGRID) [PMID 33961781]; CT45A5 (BioGRID) [PMID 33961781]; CTTN (IntAct) [PMID 28877994]; CUL3 (BioGRID) [PMID 35563538]; DCP1A (IntAct/DIP/BioGRID/HPRD) [PMID 16364915, 19966221, 24510189, 24778252, 24981860, 25036637 and 5 more]; DCP1B (IntAct/BioGRID/HPRD) [PMID 16364915, 21672539, 24981860, 25036637, 26184334]; DCP2 (BIND/IntAct/BioGRID/HPRD) [PMID 15231747, 16364915, 21672539, 24510189, 24778252, 26186194 and 3 more]; DCPS (BioGRID) [PMID 29478914]; DDX1 (BioGRID) [PMID 22863883]; DDX5 (IntAct/BioGRID) [PMID 26184334, 26344197]; DDX6 (IntAct/BioGRID/HPRD) [PMID 16364915, 20639877, 24981860, 26184334, 26186194, 28514442 and 3 more].
EDC4 interacts with DIMT1 (BioGRID) [PMID 22863883]; DR1 (BioGRID) [PMID 24981860]; EDC3 (IntAct/BioGRID/HPRD) [PMID 16364915, 24981860, 26184334, 29395067, 33961781, 35271311 and 1 more]; EFNA4 (BioGRID) [PMID 33961781]; EIF2AK2 (IntAct/BioGRID) [PMID 21903422]; EIF2B2 (BioGRID) [PMID 22863883]; EIF2B3 (BioGRID) [PMID 22863883]; EIF4E (HPRD) [PMID 16364915]; EIF4ENIF1 (IntAct) [PMID 26184334]; ESR1 (IntAct/BioGRID) [PMID 31527615]; ESR2 (IntAct) [PMID 21182203]; FAM13A (IntAct) [PMID 31900205]; FAM153B (BioGRID) [PMID 26186194, 33961781]; FBLN1 (BioGRID) [PMID 21988832]; FBXO16 (BioGRID) [PMID 33961781]; FGF11 (BioGRID) [PMID 28027390]; FKBP3 (BioGRID) [PMID 22863883]; FXR1 (IntAct/BioGRID) [PMID 21653829]; FXR2 (IntAct/BioGRID) [PMID 21653829]; G3BP1 (BioGRID) [PMID 22863883, 26777405]; G3BP2 (BioGRID) [PMID 35271311]; GIT2 (BioGRID) [PMID 21988832]; GRHL1 (IntAct) [PMID 35013237]; GSK3A (BioGRID) [PMID 36779422]; GSK3B (BioGRID) [PMID 36779422].
EDC4 interacts with GTSE1 (IntAct/BioGRID) [PMID 26496610]; H1-4 (BioGRID) [PMID 35831314]; H2AC4 (BioGRID) [PMID 27248496]; H2AC8 (BioGRID) [PMID 27248496]; H2BC3 (BioGRID) [PMID 27248496]; H4C1 (BioGRID) [PMID 27248496]; H4C11 (BioGRID) [PMID 27248496]; H4C12 (BioGRID) [PMID 27248496]; H4C13 (BioGRID) [PMID 27248496]; H4C14 (BioGRID) [PMID 27248496]; H4C15 (BioGRID) [PMID 27248496]; H4C16 (BioGRID) [PMID 27248496]; H4C2 (BioGRID) [PMID 27248496]; H4C3 (BioGRID) [PMID 27248496]; H4C4 (BioGRID) [PMID 27248496]; H4C5 (BioGRID) [PMID 27248496]; H4C6 (BioGRID) [PMID 27248496]; H4C8 (BioGRID) [PMID 27248496]; H4C9 (BioGRID) [PMID 27248496]; HELZ (BioGRID) [PMID 29395067]; HEXIM1 (BioGRID) [PMID 29845934]; HNRNPA1 (HPRD) [PMID 16364915]; HNRNPA2B1 (BioGRID) [PMID 35271311]; HNRNPH1 (IntAct/BioGRID) [PMID 26184334, 26760575]; HNRNPH2 (IntAct) [PMID 26184334].
EDC4 interacts with HSPA1L (HPRD) [PMID 16364915]; HSPA5 (IntAct/BioGRID) [PMID 26496610]; IFI16 (BioGRID) [PMID 25693804]; IGF2BP3 (BioGRID) [PMID 22863883]; ILF2 (BioGRID) [PMID 22863883]; KAT14 (BioGRID) [PMID 24981860]; KAT2A (BioGRID) [PMID 24981860]; KAT2B (BioGRID) [PMID 24981860]; KATNIP (IntAct) [PMID 26714646]; KIF11 (IntAct/BioGRID) [PMID 26496610]; LGR4 (BioGRID) [PMID 24639526]; LMBR1L (BioGRID) [PMID 31073040]; LRRK2 (IntAct) [PMID 31046837]; LSM1 (IntAct) [PMID 20584987]; LSM12 (IntAct/BioGRID) [PMID 24981860, 26184334]; LSM14A (IntAct/BioGRID) [PMID 24981860, 26184334, 29395067, 29510985]; LSM2 (IntAct/BioGRID) [PMID 26184334, 29395067]; LSM4 (BioGRID) [PMID 27247266]; LURAP1 (BioGRID) [PMID 33961781]; MAP1B (IntAct) [PMID 26184334]; MARF1 (BioGRID) [PMID 29395067]; MBIP (BioGRID) [PMID 24981860]; MCRIP1 (IntAct) [PMID 26184334]; MCRIP2 (IntAct) [PMID 26184334]; MDM2 (BioGRID) [PMID 24147044].
EDC4 interacts with MED4 (IntAct/BioGRID) [PMID 25281560]; MEX3B (BioGRID) [PMID 29395067]; MEX3D (HPRD) [PMID 16364915]; MIR1-1 (BioGRID) [PMID 28431233]; MIR1-2 (BioGRID) [PMID 28431233]; MIR106A (BioGRID) [PMID 28431233]; MIR106B (BioGRID) [PMID 28431233]; MIR107 (BioGRID) [PMID 28431233]; MIR122 (BioGRID) [PMID 28431233]; MIR128-2 (BioGRID) [PMID 28431233]; MIR141 (BioGRID) [PMID 28431233]; MIR15B (BioGRID) [PMID 28431233]; MIR199A1 (BioGRID) [PMID 28431233]; MIR200A (BioGRID) [PMID 28431233]; MIR200B (BioGRID) [PMID 28431233]; MIR200C (BioGRID) [PMID 28431233]; MIR205 (BioGRID) [PMID 28431233]; MIR20A (BioGRID) [PMID 28431233]; MIR21 (BioGRID) [PMID 28431233]; MIR214 (BioGRID) [PMID 28431233]; MIR222 (BioGRID) [PMID 28431233]; MIR29C (BioGRID) [PMID 28431233]; MIR34A (BioGRID) [PMID 28431233]; MIR34C (BioGRID) [PMID 28431233]; MIR363 (BioGRID) [PMID 28431233].
EDC4 interacts with MIR92A1 (BioGRID) [PMID 28431233]; MIR92A2 (BioGRID) [PMID 28431233]; MIR93 (BioGRID) [PMID 28431233]; MIR98 (BioGRID) [PMID 28431233]; MIRLET7A1 (BioGRID) [PMID 28431233]; MIRLET7A3 (BioGRID) [PMID 28431233]; MIRLET7C (BioGRID) [PMID 28431233]; MIRLET7D (BioGRID) [PMID 28431233]; MIRLET7E (BioGRID) [PMID 28431233]; MOV10 (BioGRID) [PMID 22658674, 29395067]; MRPS11 (IntAct/BioGRID) [PMID 28514442]; MRPS18C (BioGRID) [PMID 33961781]; NAA40 (BioGRID) [PMID 33916271]; NAPA (IntAct) [PMID 28877994]; NAPG (IntAct) [PMID 28877994]; NBDY (IntAct) [PMID 27918561]; NELFB (BioGRID) [PMID 22863883]; NHLRC2 (BioGRID) [PMID 31594818]; NMT1 (BioGRID) [PMID 22863883]; NPM1 (BioGRID) [PMID 35271311]; NPTN (BioGRID) [PMID 33961781]; NTRK1 (BioGRID) [PMID 25921289]; NUFIP2 (IntAct) [PMID 26184334]; NXF1 (BioGRID) [PMID 22658674]; OBSL1 (BioGRID) [PMID 24711643].
EDC4 interacts with OCIAD1 (BioGRID) [PMID 33961781]; PABPC1 (IntAct/HPRD) [PMID 16364915, 26184334]; PABPC3 (IntAct) [PMID 26184334]; PABPC4 (BioGRID) [PMID 24981860]; PATL1 (IntAct/BioGRID) [PMID 20584987, 29395067]; PDHA1 (IntAct/BioGRID) [PMID 29128334]; PHGDH (IntAct) [PMID 28877994]; PIP4K2A (IntAct/BioGRID) [PMID 28514442, 33961781]; PLEKHA4 (BioGRID) [PMID 31091453]; PLEKHA7 (IntAct) [PMID 28877994]; PNRC1 (IntAct/BioGRID) [PMID 30833792]; PNRC2 (BioGRID) [PMID 33961781]; PPARG (BioGRID) [PMID 35803934]; PPP1R35 (IntAct/BioGRID) [PMID 26496610]; PRKN (BioGRID) [PMID 35256949, 35509820]; PURG (BioGRID) [PMID 33961781]; RARA (BioGRID) [PMID 35271311]; RC3H1 (BioGRID) [PMID 31636267]; RC3H2 (BioGRID) [PMID 30209976]; RFC4 (BioGRID) [PMID 22863883]; RPA1 (BioGRID) [PMID 24332808]; RPA2 (BioGRID) [PMID 24332808]; RPA3 (BioGRID) [PMID 24332808]; RPL13A (IntAct) [PMID 26184334]; RPL14 (IntAct) [PMID 26184334].
EDC4 interacts with RPL24 (IntAct) [PMID 26184334]; RPL7 (IntAct) [PMID 26184334]; RPN1 (IntAct) [PMID 28877994]; RPRD1B (IntAct) [PMID 28877994]; RPS13 (IntAct) [PMID 26184334]; RPS3 (IntAct) [PMID 26184334]; RPS4X (IntAct) [PMID 26184334]; RPS8 (IntAct) [PMID 26184334]; RPSA (IntAct) [PMID 28877994]; RRBP1 (IntAct) [PMID 28877994]; RRP1B (IntAct) [PMID 20926688]; RSPRY1 (IntAct) [PMID 28877994]; SAFB (IntAct) [PMID 28877994]; SDC4 (IntAct) [PMID 28877994]; SEC13 (IntAct) [PMID 28877994]; SEC23A (IntAct) [PMID 28877994]; SEC23B (IntAct) [PMID 28877994]; SEC24C (IntAct) [PMID 28877994]; SEH1L (IntAct) [PMID 28877994]; SEMA7A (IntAct) [PMID 28877994]; SEPHS1 (IntAct) [PMID 28877994]; SEPTIN2 (IntAct) [PMID 28877994]; SEPTIN7 (IntAct) [PMID 28877994]; SERPINH1 (IntAct) [PMID 28877994]; SET (IntAct) [PMID 28877994].
EDC4 interacts with SETD1A (IntAct) [PMID 28877994]; SF1 (IntAct) [PMID 28877994]; SFN (IntAct/BioGRID) [PMID 36931259]; SFPQ (IntAct) [PMID 28877994]; SGF29 (IntAct/BioGRID) [PMID 24981860, 26186194, 26496610, 28514442, 28877994, 33961781]; SGTA (IntAct) [PMID 28877994]; SH3GL1 (IntAct) [PMID 28877994]; SH3KBP1 (IntAct) [PMID 28877994]; SHKBP1 (IntAct) [PMID 28877994]; SHMT2 (BioGRID) [PMID 22658674]; SIPA1L3 (IntAct) [PMID 28877994]; SIRT7 (BioGRID) [PMID 22586326]; SLBP (IntAct) [PMID 28877994]; SMN1 (IntAct) [PMID 28877994]; SMN2 (IntAct) [PMID 28877994]; SMTN (IntAct) [PMID 28877994]; SNCA (IntAct/BioGRID) [PMID 31980649, 36634849]; SNRNP70 (IntAct) [PMID 28877994]; SNW1 (IntAct) [PMID 28877994]; SNX9 (IntAct) [PMID 28877994]; SORBS1 (IntAct) [PMID 28877994]; SORBS2 (IntAct) [PMID 28877994]; SPINT1 (IntAct) [PMID 28877994]; SPTAN1 (IntAct) [PMID 28877994]; SPTBN1 (IntAct) [PMID 28877994].
EDC4 interacts with SQSTM1 (IntAct) [PMID 28877994]; SRC (IntAct) [PMID 28877994]; SRRM2 (IntAct) [PMID 26184334, 28877994]; SRRT (IntAct) [PMID 28877994]; SSR1 (IntAct) [PMID 28877994]; STIP1 (BioGRID) [PMID 33239621]; STOML2 (IntAct) [PMID 28877994]; STON2 (IntAct) [PMID 28877994]; SUMO2 (BioGRID) [PMID 32786267]; SUPT20H (BioGRID) [PMID 24981860]; SUPT3H (BioGRID) [PMID 24981860]; SUPT7L (BioGRID) [PMID 24981860]; SYT6 (BioGRID) [PMID 33961781]; TADA1 (BioGRID) [PMID 24981860]; TADA2A (BioGRID) [PMID 24981860]; TADA2B (BioGRID) [PMID 24981860]; TADA3 (BioGRID) [PMID 24981860]; TAF5L (BioGRID) [PMID 24981860]; TAF6L (BioGRID) [PMID 24981860]; TAF9 (BioGRID) [PMID 24981860]; TAF9B (BioGRID) [PMID 24981860]; TGM1 (BioGRID) [PMID 33961781]; TIPARP (BioGRID) [PMID 35439318]; TMPO (BioGRID) [PMID 28902428]; TNRC6A (BioGRID) [PMID 29395067].
EDC4 interacts with TOP3B (BioGRID) [PMID 35748872]; TRIM24 (BioGRID) [PMID 35803934]; TRIM33 (BioGRID) [PMID 36261009]; TRIM67 (BioGRID) [PMID 36215168]; TRRAP (BioGRID) [PMID 24981860]; UBE3B (BioGRID) [PMID 35271311]; UPF1 (IntAct/BioGRID/HPRD) [PMID 16364915]; VCAM1 (IntAct) [PMID 22623428]; VCL (BioGRID) [PMID 34079125]; VIRMA (BioGRID) [PMID 29507755]; VPS35 (BioGRID) [PMID 35271311]; WDR37 (BioGRID) [PMID 24981860]; WDR5 (BioGRID) [PMID 33022573]; WDR76 (BioGRID) [PMID 27248496, 31353912]; WIF1 (BioGRID) [PMID 33961781]; WWOX (BioGRID) [PMID 24550385]; WWP1 (BioGRID) [PMID 35271311]; XPO1 (BioGRID) [PMID 26673895]; XRN1 (IntAct/BioGRID) [PMID 16364915, 20584987, 24510189, 29395067, 35271311]; YEATS2 (BioGRID) [PMID 24981860]; YTHDC1 (BioGRID) [PMID 21988832]; YWHAG (IntAct/BioGRID) [PMID 36931259]; YWHAH (IntAct/BioGRID) [PMID 36931259]; ZDHHC5 (IntAct) [PMID 31402609]; ZFP36 (IntAct/BioGRID/HPRD) [PMID 16364915].
EDC4 interacts with ZFYVE1 (BioGRID) [PMID 33499712]; ZRANB1 (BioGRID) [PMID 35944360]; ZZZ3 (BioGRID) [PMID 24981860].
EDC4 is in a complex with DCP1A (IntAct/CORUM) [PMID 14681455, 16364915, 24510189, 34827671]; DCP1B (IntAct) [PMID 14681455, 24510189, 34827671]; DCP2 (IntAct/CORUM) [PMID 14681455, 16364915, 24510189, 34827671]; DDX6 (IntAct/CORUM) [PMID 14681455, 16364915, 24510189, 34827671]; EDC3 (IntAct/CORUM) [PMID 14681455, 16364915, 24510189, 34827671]; XRN1 (IntAct) [PMID 14681455, 24510189, 34827671].